Organism: Xenopus tropicalis
Source: Alliance of Genome Resources disease annotations
Evidence codes: IEA electronic annotation

Associated genes (15):
- acta1 (actin, alpha 1, skeletal muscle): implicated via orthology, IEA based on ACT1 (Sce)
- acta2 (actin alpha 2, smooth muscle): implicated via orthology, IEA based on ACT1 (Sce)
- acta4 (actin alpha 4): implicated via orthology, IEA based on ACT1 (Sce)
- actb (actin, beta): implicated via orthology, IEA based on ACT1 (Sce)
- actc1 (actin, alpha, cardiac muscle 1): implicated via orthology, IEA based on ACT1 (Sce)
- actg1 (actin gamma 1): implicated via orthology, IEA based on ACT1 (Sce)
- MGC75582 (MGC75582, possible similarity to act2): implicated via orthology, IEA based on ACT1 (Sce)
- myh11 (myosin heavy chain 11): implicated via orthology, IEA based on MYH11 (Hsa)
- myocd (myocardin): implicated via orthology, IEA based on Myocd (Mmu)
- prdm6 (PR domain 6): implicated via orthology, IEA based on PRDM6 (Hsa)
- ptgis (prostaglandin I2 (prostacyclin) synthase): implicated via orthology, IEA based on PTGIS (Hsa)
- sox17a (SRY-box 17 alpha): implicated via orthology, IEA based on SOX17 (Hsa)
- sox17b (SRY (sex determining region Y)-box 17 beta, gene 1): implicated via orthology, IEA based on SOX17 (Hsa)
- sox17b.2 (SRY (sex determining region Y)-box 17 beta, gene 2): implicated via orthology, IEA based on SOX17 (Hsa)
- tfap2b (transcription factor AP-2 beta): implicated via orthology, IEA based on TFAP2B (Hsa); IEA based on TFAP2B (Hsa), Tfap2b (Mmu)

Further genes annotated to more specific terms (1):
- slc25a24 (solute carrier family 25 member 24)

Disease: patent ductus arteriosus
A congenital heart defect characterized by the persistent opening of fetal DUCTUS ARTERIOSUS that connects the PULMONARY ARTERY to the descending aorta (AORTA, DESCENDING) allowing unoxygenated blood to bypass the lung and flow to the PLACENTA. Normally, the ductus is closed shortly after birth.
Identifier: DOID:13832
Synonyms: patency of the ductus arteriosus; PATENT DUCTUS ARTERIOSUS 1; patent ductus arteriosus familial; patent ductus botalli; PDA; PDA1
Parent terms: is a congenital heart disease
Child terms with annotated genes: Fontaine progeroid syndrome (1); Char syndrome (1)
